Disease: endocrine-cerebro-osteodysplasia syndrome
Species: Rattus norvegicus
Database: Rat Genome Database disease ontology annotations
Description: A syndrome that is characterized by multiple congenital defects in endocrine, cerebral, and skeletal systems leading to neonatal mortality; it has material basis in mutation in the gene encoding intestinal cell kinase.
Identifier: DOID:0060641
Synonyms: ECO; ECO syndrome; endocrine-cerebroosteodysplasia
Parent terms: is a autosomal recessive disease; is a syndrome; is a endocrine system disease; is a central nervous system disease
Evidence codes: ISO sequence orthology; ISS sequence or structural similarity

Genes annotated directly (19):
- Cc2d2a (coiled-coil and C2 domain containing 2A): ISO from ClinVar PMID:16199547
- Cilk1 (ciliogenesis associated kinase 1): ISO from CTD; ISO from OMIM; ISO from ClinVar PMID:25741868; 1 more
- Crebbp (CREB binding lysine acetyltransferase): ISO from ClinVar PMID:25741868
- Ddx3x (DEAD-box helicase 3, X-linked): ISO from ClinVar PMID:25741868
- Eed (embryonic ectoderm development): ISO from ClinVar PMID:25741868
- Flna (filamin A): ISO from ClinVar PMID:25741868
- Grin1 (glutamate ionotropic receptor NMDA type subunit 1): ISO from ClinVar PMID:28492532
- Kansl1 (KAT8 regulatory NSL complex subunit 1): ISO from ClinVar PMID:25741868
- Kmt2a (lysine methyltransferase 2A): ISO from ClinVar PMID:25741868
- Mtor (mechanistic target of rapamycin kinase): ISO from ClinVar PMID:25741868
- Ndufaf8 (NADH:ubiquinone oxidoreductase complex assembly factor 8): ISO from ClinVar PMID:25741868
- Otud5 (OTU deubiquitinase 5): ISO from ClinVar PMID:25741868
- Pdha1 (pyruvate dehydrogenase E1 subunit alpha 1): ISO from ClinVar PMID:12651851
- Ppp2r1a (protein phosphatase 2 scaffold subunit A alpha): ISO from ClinVar PMID:25741868
- Ptpn11 (protein tyrosine phosphatase, non-receptor type 11): ISO from ClinVar PMID:11992261
- Puf60 (poly-U binding splicing factor 60): ISO from ClinVar PMID:25741868
- Scn2a (sodium voltage-gated channel alpha subunit 2): ISO from ClinVar
- Slc6a1 (solute carrier family 6 member 1): ISO from ClinVar PMID:25741868
- Tubb3 (tubulin, beta 3 class III): ISO from ClinVar PMID:18414213
